Gene list: PMC8670268-12935 2021 2389 MOESM1 ESM.docx-0-HIC1 HIC1
Species: Homo sapiens
Database: Enrichr library Rummagene transcription factors
Study: PMC8670268
Set type: gene sets mined from supplementary tables of open-access papers
Resource: https://rummagene.com/

Genes (39):
- HAVCR1 (hepatitis A virus cellular receptor 1)
- HIF1A (hypoxia inducible factor 1 subunit alpha)
- HILPDA (hypoxia inducible lipid droplet associated)
- HMGB1 (high mobility group box 1)
- HMOX1 (heme oxygenase 1)
- HNF4A (hepatocyte nuclear factor 4 alpha)
- HRAS (HRas proto-oncogene, GTPase)
- HSD17B11 (hydroxysteroid 17-beta dehydrogenase 11)
- HSF1 (heat shock transcription factor 1)
- HSPA5 (heat shock protein family A (Hsp70) member 5)
- HSPB1 (heat shock protein family B (small) member 1)
- IDH1 (isocitrate dehydrogenase (NADP(+)) 1)
- IFNG (interferon gamma)
- IL33 (interleukin 33)
- IL6 (interleukin 6)
- IREB2 (iron responsive element binding protein 2)
- ISCU (iron-sulfur cluster assembly enzyme)
- JDP2 (Jun dimerization protein 2)
- JUN (Jun proto-oncogene, AP-1 transcription factor subunit)
- KEAP1 (kelch like ECH associated protein 1)
- KLHL24 (kelch like family member 24)
- KRAS (KRas proto-oncogene, GTPase)
- LAMP2 (lysosome associated membrane protein 2)
- LONP1 (lon peptidase 1, mitochondrial)
- LPCAT3 (lysophosphatidylcholine acyltransferase 3)
- LPIN1 (lipin 1)
- LURAP1L (leucine rich adaptor protein 1 like)
- MAFG (MAF bZIP transcription factor G)
- MAP1LC3A (microtubule associated protein 1 light chain 3 alpha)
- MAP3K5 (mitogen-activated protein kinase kinase kinase 5)
- MAPK1 (mitogen-activated protein kinase 1)
- MAPK14 (mitogen-activated protein kinase 14)
- MAPK3 (mitogen-activated protein kinase 3)
- MAPK8 (mitogen-activated protein kinase 8)
- MAPK9 (mitogen-activated protein kinase 9)
- MIOX (myo-inositol oxygenase)
- MT1X (metallothionein 1X)
- MT2A (metallothionein 2A)
- MT3 (metallothionein 3)
